map2k3
Homo sapiens, Harmonizome dataset GeneRIF Biological Term Annotations

mitogen-activated protein kinase kinase 3. The protein encoded by this gene is a dual specificity protein kinase that belongs to the MAP kinase kinase family. This kinase is activated by mitogenic and environmental stress, and participates in the MAP kinase-mediated signaling cascade. It phosphorylates and thus activates MAPK14/p38-MAPK. This kinase can be activated by insulin, and is necessary for the expression of glucose transporter. Expression of RAS oncogene is found to result in the accumulation of the active form of this kinase, which thus leads to the constitutive activation of MAPK14, and confers oncogenic transformation of primary cells. The inhibition of this kinase is involved in the pathogenesis of Yersina pseudotuberculosis. Multiple alternatively spliced transcript variants that encode distinct isoforms have been reported for this gene. [provided by RefSeq, Jul 2008] (NCBI Entrez Gene Database, 5606)

Set type: biological term
Association: gene-biological term associations from literature-supported statements describing functions of genes
Measurement: association by literature curation

Genes (2):
MAPK1, MAP2K3
